# Mast cells, Salivary gland

Organism: Mus musculus
Source: singleCellBase
Tissue: Salivary gland

Markers, PMID 33305192 (1):
- Kit (Kit proto-oncogene receptor tyrosine kinase)

Papers: Generation of a Single-Cell RNAseq Atlas of Murine Salivary Gland Development
